# pseudouridine 5'-phosphatase activity

Organism: Bos taurus
Source: Gene Ontology annotations
Aspect: molecular function
Evidence codes: IEA electronic annotation

Catalysis of the reaction: pseudouridine 5'-phosphate + H2O = pseudouridine + phosphate.

Genes annotated directly (1):
- PUDP (pseudouridine 5'-phosphatase): enables, IEA

Identifier: GO:1990738
Parent terms: is a phosphatase activity
